Organism: Dictyostelium discoideum
Source: Gene Ontology annotations
Aspect: biological process
Evidence codes: IBA biological aspect of ancestor; IEA electronic annotation

Genes annotated directly (2):
- vps41 (7-fold repeat in clathrin and VPS proteins repeat-containing protein): involved in, IEA; IBA
- vps8 (RING zinc finger-containing protein): involved in, IBA

GO term: endosomal vesicle fusion
The homotypic fusion of endocytic vesicles to form or add to an early endosome.
Identifier: GO:0034058
Synonyms: endosome vesicle fusion
Parent terms: is a vesicle fusion
